# cerebellar granule cell precursor proliferation (GO:0021930)

Organism: Rattus norvegicus
Source: miEAA, GO Annotations indirect mature

microRNAs (3):
- rno-miR-206-3p
- rno-miR-320-3p
- rno-miR-1-3p
